# TBPL2 (TATA-box binding protein like 2)

Organism: Homo sapiens
Source: ChEA3 tissue library, brain
Content: genes co-expressed with the factor in samples of this tissue

Co-expressed genes (300):
DYNLL1P7 RP11-635N19.2 YTHDF2P1 BDP1P ACSM1 TRIM77 AC002543.2 ZNF227 RP11-925D8.1 RP11-320A16.1 RPL22P19 AC243790.1 MKLN1 SPATA31D1 AC093166.1 C6orf52 LBP RPLP0P7 RP11-986E7.2 TCAP RP11-757G14.3 PRR14L ALG1L2 RP11-400K9.2 RP11-132J14.3
AC136352.2 VDAC2P3 ZNF491 RP13-225O21.5 IL23R SLC35G5 MARK2P11 CLUHP4 DNAJC5G RP11-423F24.3 ERICH2 CYB5D2 RP4-597J3.1 RP11-383J24.2 RP11-19G24.1 BIK AC005822.1 RP11-403B2.10 CKM RP11-420H19.3 RP11-382A20.1 AC004987.9 TUT4 AC002056.3 FOXD4L4
NDUFAB1 TMEM177 NIFKP3 SERBP1P3 GOLGA6B RP11-793H13.10 LAPTM4BP2 RP1-308E4.1 NF1P10 HNRNPH3P1 RP11-395L14.17 ATP1A4 CISH CXCL11 RARRES2P1 HNRNPA1P60 ZNF648 PSMG4 PABPC1P1 RP1-281H8.3 RP11-557J10.3 TPI1P4 PSMD10P3 TBC1D3P5 AC011225.1
NUP214 TRAT1 KLC4 ARL11 HSPD1P1 RP11-259P15.1 RP11-419L20.2 RPL23AP66 HMGN2P41 RP11-438P9.2 ENTREP3 RP3-522P13.2 RP11-497H16.7 RAB6C NUCKS1P1 PLEKHA4 HSD17B3 RPL34P22 RP11-333E13.2 RP11-22C11.1 OR11A1 HNRNPD SNRPEP4 PCDHB19P PSAT1P3
AC007238.1 RP11-989E6.13 EEF1GP1 FTH1P12 POLE3 FAM124A RP5-1170D6.1 EIF2S2P4 ATP5PFP1 PHKG1 CLDN22 RPL21P67 APOM RP11-296P7.4 RP5-890O15.3 RP11-413E6.11 RP11-355O1.7 RP11-132E11.3 AXIN1 BTF3P11 ZNF683 PDIA4 AC007618.3 MCM9 AC006335.11
KRT18P3 AC007919.18 ACTG1P19 RP11-1166P10.1 RP11-603B24.1 SEPTIN10P1 MUC12 RP1-136J15.5 YWHAEP7 RP11-641A6.5 FGF3 CCL16 CRYBB1 RPL23AP19 TMEM70 RP11-622O11.5 RP11-592N21.1 SUN3 C11orf52 PABPN1 TIMCC BRD7P2 NHP2P2 PPIAL4G TATDN3
LGALS3 JMJD6 DUTP5 CH507-152C13.4 TTLL2 RP11-81B10.2 MAK TPT1P4 HLA-DPB2 RPL21P5 HNRNPA1P67 SWI5 RPL21P107 NUS1P1 RP11-112N19.1 AC115617.2 ZDHHC3 NF1P9 TMA16P1 NUS1P3 MTND2P21 MISP PDCD1 NUDT8 TRIM68
RP11-61L23.2 RP11-471G13.2 LNP1 EIF3FP3 USP10 RP11-216N21.1 CTD-2200P10.1 RP11-57A24.2 HERC2P10 TPT1P12 AC091633.2 OR5M13P RP11-507E23.1 GNB3 RPS18P1 NACAP2 GASK1A THAP12P7 AC138517.4 RP11-7D5.2 ULK4P3 RP11-96J15.2 MICOS10P2 AC008686.1 LMAN2
PRDX2P4 RPL22L1 ZNF18 BCAS2P2 FZD3 OLIG3 RAB8A USP9YP21 CHRNA5 SRSF4 RP11-569A2.2 BFSP1 GTF2H2B ST13P2 CKS1BP6 RP4-583P15.15 RCCD1 DCXR DUS3L SETP3 SLC25A3 RPL36AL OSTCP6 TCF7 RNF7
TOR2A RP11-421N8.1 FABP5P10 TLE1P1 MRPS31P4 AC013474.4 RP11-254G11.1 OR7A5 SOCS2 PIK3CD HOXC6 SNX8 GCSH USP26 AL592183.1 PLA2G10 RP11-23E10.4 APRT RBM3 AC003989.4 RP11-473O4.1 ORMDL3 FTH1P7 RPL17P22 AL513523.1
AL513523.2 DOCK1 RP11-389O22.4 PPIF KRAS ATP6V1G1P7 ATP5MGP3 MTATP8P2 POC1B-GALNT4 EIF4A1P11 RPL5P9 SUB1P3 DNAJC19 RP11-521C10.1 PPP1R14D AC074117.13 AC119403.1 PARP1 HOXD8 BNIP3P1 MTTP RP11-430L17.1 TTC39CP1 DSC2 MMAA
MDK MPDU1 HSP90AA6P RPS3AP6 AC003080.4 RP11-101E19.8 PYGM FOXP3 ATP5F1AP2 MZT2B SFR1 LILRA4 RP11-78F17.3 RP1-292B18.1 AL928654.7 RPS9 FXN RP3-393E18.3 GS1-393G12.13 RPL31P59 CTD-2574D22.6 CTA-246H3.11 CD58 STYX RPL7P41
